# fructose 6-phosphate metabolic process

Organism: Homo sapiens
Source: Harmonizome dataset GO Biological Process Annotations 2025
Set type: biological process
Association: gene-biological process associations from curated gene annotations
Measurement: association by literature curation

The chemical reactions and pathways involving fructose 6-phosphate, also known as F6P. The D-enantiomer is an important intermediate in glycolysis, gluconeogenesis, and fructose metabolism. (Gene Ontology, GO_0006002)

Genes (11):
FBP1 GFPT1 GFPT2 HOOK2 HOOK3 PCNX4 PFKL PFKM PFKP SLPI TAC4

Link: http://amigo.geneontology.org/amigo/term/GO:0006002
